Organism: Homo sapiens
Source: ChEA3, ARCHS4 co-expression library
Content: the 300 genes whose expression follows the factor's most closely across public RNA-seq samples

Co-expressed genes (300):
RAD51AP2, DEFB119, SPO11, SPATA22, SMC1B, FAM236A, MAJIN, ZCWPW1, INCA1, SYCE1, CCNB3, TEX19, DMRTC2, RPL7P40, CCDC73, HORMAD2, CT47B1, TDRD9, NAMPTP2, HOXD1, UBQLN3, TCP11, HORMAD1, USP6, PHF8,
SYCP3, HERC5, KRTAP13-3, RAD21L1, GXYLT1P2, DMRTB1, SYCP1, H1-7, ACTRT2, SCML1, FKBP6, TSSK2, SPPL2C, TPPP2, DAZL, ADAD1, SPATA3, VN1R32P, ODF1, KIF2B, PGK2, ACSBG2, TEX13D, HOMER2P1, SLC25A31,
SMCP, SPATA31F1, PRM2, ACTL7B, ZCCHC13, SPATA31A5, TOPAZ1, DPEP3, TSSK1B, FSCB, FAM9C, FAM187B, SPATA31D5P, DNAJB8, TEX12, RNF151, TRIM42, TBC1D28, SYCP2, IQCB1, SPATA31D1, SPZ1, AKAP4, GOLGA6L7, MEIOC,
TBC1D3P1, TPD52L3, GOLGA6L2, BPIFA3, SMKR1, SPATA31A1, GOLGA6B, GARIN5B, PCSK4, GOLGA6L22, PRR30, TXNDC2, GOLGA6D, PRM3, HOMER2P2, BOD1L2, STK31, SPDYA, STPG3, CCDC196, CABS1, TBC1D3B, GARIN3, SPATA31C2, GARIN1B,
CCDC188, CIMAP1D, GTF2IP20, CCDC54, TSPYL6, GARIN6, GPX5, CFAP144P1, GOLGA6L10, MEIKIN, GTF2IP12, SPATA31A3, TMCO5B, GOLGA6L6, CCDC185, TMEM191C, UBQLNL, DUSP21, TBC1D3P2, SHCBP1L, IRGC, GOLGA6L5P, ADAM6, MS4A14, SPATA31F2P,
TKTL1, MTHFD2P4, MTND3P16, DDX4, RNF212B, MAGEC1, SRRM5, PRAMEF29P, CALR3, MEIOSIN, TBC1D3F, LINC00933, TSSK6, SPATA31D3, SSMEM1, RGS22, GOLGA6L3P, FNDC8, CIMIP4, TDRD6, TBC1D3G, UBL4B, HDGFL1, PRNT, PPP1R2C,
HMGB4, GOLGA8F, FBXO47, GOLGA2P6, TSPY2, ACTL9, RBM22P3, EVX2, NUP210P1, SUN5, MROH5, TNP1, LRTM3, SPATA31C1, FUNDC2P2, CLK3, TMEM191A, SLC25A1P3, SPATA19, TEX14, CST8, LELP1, WDR87, SPANXN5, TXNL4B,
RNASEH1P2, GOLGA6C, CLK2P1, CCDC63, NSUN4, OR7E104P, CABYR, BNC1, OR2H1, TDRD10, NUP210L, LRRC37A6P, TUBA3D, SPATA31E1, SPATA32, BMI1P1, GTSF1L, ACTRT1, LRRIQ4, GARIN4, ETNK2, SYNGR4, NPIPB4, HLA-F, SLC9A5,
MAEL, AXDND1, PRM1, OR11K1P, GIGYF2, PSMA8, ZDHHC19, PFN3, PAGE3, FMR1NB, NXF5, TBC1D26, MOV10L1, VCX3B, TUBA3E, SPATC1, SNX33P1, GOLGA6L17P, CCER1, FAM238B, CPAP, CCDC87, PRSS37, SPATA31A6, H1-9P,
KASH5, CLNS1AP1, TMEM191B, MAGEB3, MARCHF10, PROCA1, HSPA1L, RNASE11, CCDC136, TTLL8, TSKS, OR7E156P, RIMBP3, TEX38, ALG13, PAGE2B, PHF7, GOLGA6A, DRICH1, SLFNL1, DNAJC4, CTAGE1, SH3GL3, SPACA1, TPTE,
MYH7B, IZUMO4, SLC6A10P, YBX2, AKAP1, FAM186A, TEKT5, ZIM2, RIBC2, VCX, NPIPB6, CBY2, TP53TG3HP, FBXO39, ACTL7A, PDSS1P2, STAG3, PRSS58, CAPZA3, GXYLT1P1, RBMY1A1, DBIL5P, ELOA2, VCY, VCY1B,
MORC1, RBM46, RPL31P57, ALMS1, ANKRD30BP3, ARL2BPP3, CCDC187, RGPD3, GOLGA8T, TP53TG3, HSF2BP, GARIN2, SOX30, SEPTIN14P24, MRPL35P4, TRMT5, MROH7, DNAJB3P, VCX2, COX8C, LRRC37A11P, GOLGA6L4, ANKRD7, FAM217A, GOLGA8G

Transcription factor: ZNF541 (zinc finger protein 541)
